Organism: Homo sapiens
Source: CellMarker 2.0
Tissue: Plasma
Condition: normal

Marker genes (12):
- S100A9 (S100 calcium binding protein A9): experiment (PMID 34782790)
- MPO (myeloperoxidase): experiment (PMID 34782790)
- ISG10: experiment (PMID 34782790)
- RSAD2 (radical S-adenosyl methionine domain containing 2): experiment (PMID 34782790)
- CSF3R (colony stimulating factor 3 receptor): experiment (PMID 34782790)
- CEACAM8 (CEA cell adhesion molecule 8): reported as CD66b; experiment (PMID 34464357)
- MMP9 (matrix metallopeptidase 9): experiment (PMID 34782790)
- IFITM1 (interferon induced transmembrane protein 1): experiment (PMID 34782790)
- ELANE (elastase, neutrophil expressed): experiment (PMID 34782790)
- MMP8 (matrix metallopeptidase 8): experiment (PMID 34782790)
- IFI6 (interferon alpha inducible protein 6): experiment (PMID 34782790)
- S100A8 (S100 calcium binding protein A8): experiment (PMID 34782790)

Cell type: Neutrophil, Plasma
Cell Ontology: CL:0000775
Papers: Immune response to intravenous immunoglobulin in patients with Kawasaki disease and MIS-C. The Journal of clinical investigation 2021 (PMID 34464357) | Dexamethasone modulates immature neutrophils and interferon programming in severe COVID-19. Nature medicine 2021 (PMID 34782790)
